hltf
Homo sapiens, Harmonizome dataset GeneRIF Biological Term Annotations

helicase-like transcription factor. This gene encodes a member of the SWI/SNF family. Members of this family have helicase and ATPase activities and are thought to regulate transcription of certain genes by altering the chromatin structure around those genes. The encoded protein contains a RING finger DNA binding motif. Two transcript variants encoding the same protein have been found for this gene. However, use of an alternative translation start site produces an isoform that is truncated at the N-terminus compared to the full-length protein. [provided by RefSeq, Jul 2008] (NCBI Entrez Gene Database, 6596)

Set type: biological term
Association: gene-biological term associations from literature-supported statements describing functions of genes
Measurement: association by literature curation

Genes (7):
LDHB, CHFR, HPP1, HLTF, FOXN2, PCNA, SHPRH
